# DNA-7-methylguanine glycosylase activity

Organism: Aspergillus nidulans FGSC A4
Source: Gene Ontology annotations
Aspect: molecular function
Evidence codes: IBA biological aspect of ancestor

Catalysis of the reaction: DNA containing 7-methylguanine + H2O = DNA with abasic site + 7-methylguanine. This reaction is the hydrolysis of DNA by cleavage of the N-C1' glycosidic bond between the damaged DNA 7-methylguanine and the deoxyribose sugar to remove the 7-methylguanine, leaving an abasic site.

Genes annotated directly (1):
- alkA (DNA-3-methyladenine glycosylase II): enables, IBA

Identifier: GO:0043916
Parent terms: is a alkylbase DNA N-glycosylase activity
